# Inappropriate behavior

Organism: Homo sapiens
Source: DisGeNET, all sources
Class: Mental or Behavioral Dysfunction

Score 0.1 to 0.3 (13):
DCTN1, GM2A, GRN, MAPT, PRKAR1B, PSEN1, TYROBP, VCP, SQSTM1, CHMP2B, TREM2, TMEM106B, C9orf72

Score below 0.1, mostly text-mined (1):
KMT2A

UMLS: C0233522
